GO term: vasculogenesis involved in coronary vascular morphogenesis
Species: Mus musculus
Database: Gene Ontology annotations
Description: The differentiation of endothelial cells from progenitor cells that contributes to blood vessel development in the heart, and the de novo formation of blood vessels and tubes.
Identifier: GO:0060979
Synonyms: coronary vasculogenesis; vasculogenesis involved in coronary blood vessel morphogenesis
Parent terms: is a vasculogenesis; part of coronary vasculature morphogenesis
Child terms with annotated genes: cell migration involved in coronary vasculogenesis (1)
Aspect: biological process
Evidence codes: IEA electronic annotation; IMP mutant phenotype; ISO sequence orthology; TAS traceable author statement

Genes annotated directly (15):
- Angpt1 (angiopoietin 1): involved in, TAS PMID:20299672
- Epo (erythropoietin): involved in, TAS PMID:20299672
- Epor (erythropoietin receptor): involved in, TAS PMID:20299672
- Fgf1 (fibroblast growth factor 1): involved in, TAS PMID:20299672
- Fgf9 (fibroblast growth factor 9): involved in, TAS PMID:20299672
- Fgfr1 (fibroblast growth factor receptor 1): involved in, TAS PMID:20299672
- Fgfr2 (fibroblast growth factor receptor 2): involved in, TAS PMID:20299672
- Gata4 (GATA binding protein 4): involved in, TAS PMID:20299672
- Notch1 (notch 1): involved in, IMP PMID:21311046
- Pbrm1 (polybromo 1): involved in, TAS PMID:20299672
- Prok2 (prokineticin 2): involved in, TAS PMID:20299672
- Shh (sonic hedgehog signaling molecule): involved in, TAS PMID:20299672
- Spred1 (sprouty protein with EVH-1 domain 1, related sequence): involved in, IEA; ISO
- Tgfbr3 (transforming growth factor, beta receptor III): involved in, IMP PMID:17704211; TAS PMID:20299672
- Zfpm2 (zinc finger protein, multitype 2): involved in, TAS PMID:20299672

Further genes annotated to more specific terms (1):
- Nrp1 (neuropilin 1)
